# axonemal nexin link

Organism: Homo sapiens
Source: Gene Ontology annotations
Aspect: cellular component
Evidence codes: NAS non-traceable author statement

A protein complex found in the axoneme of eukaryotic cilia and flagella. It forms interconnections between the microtubule outer doublets that surround the inner central pair of microtubules.

Genes annotated directly (11):
- FBXL13 (F-box and leucine rich repeat protein 13): part of, NAS PMID:37258679
- DRC2 (dynein regulatory complex subunit 2): part of, NAS PMID:37258679
- DRC5 (dynein regulatory complex subunit 5): part of, NAS PMID:37258679
- DRC9 (dynein regulatory complex subunit 9): part of, NAS PMID:37258679
- DRC10 (dynein regulatory complex subunit 10): part of, NAS PMID:37258679
- DRC4 (dynein regulatory complex subunit 4): part of, NAS PMID:37258679
- DRC8 (dynein regulatory complex subunit 8): part of, NAS PMID:37258679
- DRC7 (dynein regulatory complex subunit 7): part of, NAS PMID:37258679
- DRC3 (dynein regulatory complex subunit 3): part of, NAS PMID:37258679
- DRC11 (dynein regulatory complex subunit 11): part of, NAS PMID:37258679
- DRC1 (dynein regulatory complex subunit 1): part of, NAS PMID:37258679

Identifier: GO:0005931
Synonyms: axonemal interdoublet link
Parent terms: is a protein-containing complex; part of axoneme
